Organism: Homo sapiens
Source: Enrichr library Rummagene signatures
Set type: gene sets mined from supplementary tables of open-access papers
Resource: https://rummagene.com/

Labelled up (169):
ADAMTS1, ADAT2, AFF1, AIF1L, AK2, ANKRD13C, ARHGEF12, ARMC5, ASTN1, BCL6, BCR, CBL, CCDC122, CCDC6, CCND1, CCND2, CDK2, CELSR2, CHST3, CLCN5, CLRN1, CNNM1, CNOT6L, CNTNAP2, CORO6,
CPEB2, CPEB4, CREBRF, CYGB, DIAPH2, DIP2C, DLC1, DOK4, DPYSL3, EEF1A1, EEF1A1P5, EIF4A1, ENAH, ENKD1, ENPP1, ERBB3, ERP29, EXOC5, FAM135B, FIGN, G3BP2, GDI1, GNRH1, GOLM2, GOLT1A,
GORASP2, GRB10, GRIK3, GZF1, H3-3A, H3-5, HM13, HMG20A, HNRNPA3, HOXA3, HUWE1, ICMT, ID2, IGF2BP2, ILRUN, IPO9, JPH3, KAT6A, KCNA1, KCNIP3, KCNJ10, KCTD12, KDM8, KIFC3, KPNA1,
LIN54, LRATD2, LRIT2, MARCKS, MDGA1, MED26, METTL8, MLEC, MLLT3, MYLK2, MYLK3, NALF2, NFAT5, NFIB, PAK5, PDCD6IP, PDE11A, PHF19, PHLDB1, PI4K2A, PIP5K1A, PLA2G4F, PMEPA1, POLI, POLR3D,
PPP2R3A, PRIMA1, PRKCA, PTPRD, PURB, PXDC1, RAB21, RAB6B, RAVER2, RBIS, RC3H1, RFX2, RFX5, RGS1, RNF141, RORC, S1PR2, SCN4A, SCRT1, SEC14L5, SGIP1, SGPL1, SH2B3, SHROOM4, SLC25A25,
SLC31A1, SLC4A8, SLTM, SMAD4, SMC1A, SPATA2, SPIN1, SPOPL, SPTBN1, SRSF12, STAT5B, STRN4, STXBP5, SUV39H1, SYAP1, SYNGR1, TAF8, TARDBP, TBKBP1, TENM4, TGFBR1, THSD4, TIMM10B, TMEM248, TMEM95,
TNS1, TOMM40L, TRAM2, TRIB2, TRIR, TRPS1, TTC9, UBE2Z, UNKL, UQCR10, WDR5, WIPF2, XPNPEP1, YBX2, YOD1, YTHDC1, ZCCHC24, ZFHX4, ZNF385A

Gene list: PMC2896697-425939.f1.xls-UP-hsa-mir-1237
Study: PMC2896697
